Saurida undosquamis: curated Gene Ontology annotations
Source: UniProt-GOA
Evidence codes: EXP inferred from experiment

cytoplasm (cellular component, GO:0005737)
- P84478 (Myofibril-bound serine protease): located in, EXP PMID:14698920
